# purine nucleobase transport

Organism: Candida albicans SC5314
Source: Gene Ontology annotations
Aspect: biological process
Evidence codes: IDA direct assay

The directed movement of purine bases, one of the two classes of nitrogen-containing ring compounds found in DNA and RNA, into, out of or within a cell, or between cells, by means of some agent such as a transporter or pore.

Genes annotated directly (1):
- FCY21 (purine-cytosine permease): acts upstream of or within, IDA PMID:16923723

Further genes annotated to more specific terms (1):
XUT1

Identifier: GO:0006863
Synonyms: purine base transmembrane transport; purine base transport
Parent terms: is a nucleobase transport
Child terms with annotated genes: xanthine transport (1)
